Structure: URBL
Species: Caenorhabditis elegans
Database: Alliance of Genome Resources curated wild-type expression
Description: Neuron, presynaptic in ring, ending in head
Identifier: WBbt:0004932
Parent terms: is a head neuron; is a URB; part of anterior ganglion (post)

Genes expressed here (41):
- ceh-82 (Homeobox domain-containing protein): (L4 larva Ce, in situ reporter) PMID:32814896
- ceh-74 (Homeobox domain-containing protein): (L4 larva Ce, in situ reporter) PMID:32814896
- unc-9 (Innexin;Innexin unc-9): (Nematoda Life Stage, in situ reporter) PMID:19621339
- sri-1 (Serpentine Receptor, class H): (Nematoda Life Stage, in situ reporter) PMID:33378642; (Nematoda Life Stage, in situ reporter) PMID:29293491
- ace-4 (Carboxylic ester hydrolase): (Nematoda Life Stage, in situ reporter) PMID:26705699
- ceh-41 (Homeobox domain-containing protein): (L4 larva Ce, in situ reporter) PMID:32814896
- glr-8 (Ionotropic glutamate receptor L-glutamate and glycine-binding domain-containing protein): (Nematoda Life Stage, in situ reporter) PMID:11222641; (Nematoda Life Stage, in situ reporter) PMID:33378642
- exc-7 (RRM domain-containing protein): (newly molted young adult hermaphrodite Ce, expression assay) PMID:32550450
- unc-17 (Vesicular acetylcholine transporter unc-17): (Nematoda Life Stage, in situ reporter) PMID:26705699; (Nematoda Life Stage, in situ reporter) PMID:33378642
- coel-1 (Tubulin-specific chaperone cofactor E-like protein): (Nematoda Life Stage, in situ reporter) PMID:24098140
- pdf-1 (Pigment dispersing factor homolog pdf-1): (Nematoda Life Stage, in situ reporter) PMID:33378642
- sre-4 (Serpentine Receptor, class E (Epsilon)): (Nematoda Life Stage, in situ reporter) PMID:29293491
- inx-7 (Innexin;Innexin-7): (Nematoda Life Stage, in situ reporter) PMID:19621339
- sox-2 (HMG box domain-containing protein;Transcription factor sox-2): (Nematoda Life Stage, RNA in situ) PMID:26153233; (Nematoda Life Stage, in situ reporter) PMID:26341465
- ceh-48 (One cut domain family member): (L4 larva Ce, in situ reporter) PMID:32814896
- nlg-1 (Carboxylesterase type B domain-containing protein;Neuroligin-1): (Nematoda Life Stage, in situ reporter) PMID:20083577; (Nematoda Life Stage, in situ reporter) PMID:21611156
- unc-86 (Transcription factor unc-86): (Nematoda Life Stage, immunohistochemistry) PMID:2257628; (L4 larva Ce, expression assay) PMID:32814896; 1 more
- ceh-43 (Homeobox domain-containing protein;Homeobox protein ceh-43): (L4 larva Ce, in situ reporter) PMID:32814896
- ceh-21 (Homeobox protein ceh-21): (L4 larva Ce, in situ reporter) PMID:32814896
- inx-6 (Innexin-6): (Nematoda Life Stage, in situ reporter) PMID:19621339
- sre-22 (Serpentine Receptor, class E (Epsilon)): (Nematoda Life Stage, in situ reporter) PMID:29293491
- acr-2 (Acetylcholine receptor subunit beta-type acr-2): (Nematoda Life Stage, in situ reporter) PMID:33378642
- ceh-31 (Homeobox protein ceh-31): (L4 larva Ce, in situ reporter) PMID:32814896
- glr-5 (GLutamate Receptor family (AMPA)): (Nematoda Life Stage, in situ reporter) PMID:11222641
- glr-4 (GLutamate Receptor family (AMPA)): (Nematoda Life Stage, in situ reporter) PMID:33378642
- ceh-38 (Homeobox protein ceh-38;One cut domain family member): (L4 larva Ce, in situ reporter) PMID:32814896
- cho-1 (High-affinity choline transporter 1): (Nematoda Life Stage, in situ reporter) PMID:26705699
- flp-3 (TPLGTMRF-amide): (Nematoda Life Stage, in situ reporter) PMID:10612695
- ceh-100 (Homeobox domain-containing protein): (L4 larva Ce, expression assay) PMID:32814896
- ceh-58 (Homeobox domain-containing protein): (L4 larva Ce, expression assay) PMID:32814896
- ceh-44 (Homeobox protein cut-like ceh-44): (L4 larva Ce, expression assay) PMID:32814896
- srv-27 (G-protein coupled receptors family 1 profile domain-containing protein): (Nematoda Life Stage, in situ reporter) PMID:29293491
- inx-9 (Innexin): (Nematoda Life Stage, in situ reporter) PMID:19621339
- lgc-38 (Gamma-aminobutyric acid receptor subunit beta): (Nematoda Life Stage, in situ reporter) PMID:27740909
- ceh-89 (Homeodomain-only protein): (L4 larva Ce, expression assay) PMID:32814896
- ceh-30 (Homeobox protein ceh-30): (L4 larva Ce, in situ reporter) PMID:32814896
- inx-3 (Innexin-3): (Nematoda Life Stage, in situ reporter) PMID:19621339
- ceh-88 (Homeobox domain-containing protein): (L4 larva Ce, in situ reporter) PMID:32814896
- inx-12 (Innexin-12): (Nematoda Life Stage, in situ reporter) PMID:19621339
- ace-3 (Carboxylic ester hydrolase): (Nematoda Life Stage, in situ reporter) PMID:26705699
- ceh-39 (Homeobox protein ceh-39): (L4 larva Ce, in situ reporter) PMID:32814896
